Phenotype: decreased IgG3 level
Species: Mus musculus
Database: Mouse Genome Informatics, Mammalian Phenotype annotations of single-gene genotypes
Description: less than normal immunoglobulin class G3 level
Identifier: MP:0008498
Synonyms: reduced IgG3 level
Parent terms: is a decreased IgG level; is a abnormal IgG3 level

Genes whose perturbation gives this phenotype (82):
- Adgrg3 (adhesion G protein-coupled receptor G3): Adgrg3<tm1Zgwg>/Adgrg3<tm1Zgwg> PMID:24113187
- Aicda (activation-induced cytidine deaminase): Aicda<tm1Hon>/Aicda<tm1Hon> PMID:21258321
- Atm (ataxia telangiectasia mutated): Atm<tm1Bal>/Atm<tm1Bal> PMID:8843194
- Bach2 (BTB and CNC homology, basic leucine zipper transcription factor 2): Bach2<tm1Igar>/Bach2<tm1Igar> PMID:15152264
- Blnk (B cell linker): Blnk<tm1Pjln>/Blnk<tm1Pjln> PMID:10591180; Blnk<tm1Dkit>/Blnk<tm1Dkit> PMID:16481047
- Bst1 (bone marrow stromal cell antigen 1): Bst1<tm1Thir>/Bst1<tm1Thir> PMID:9780166
- Btk (Bruton agammaglobulinemia tyrosine kinase): Btk<tm1Gsv>/Y PMID:8890160; Btk<tm1Wk>/Btk<tm1Wk> PMID:7552994; Btk<xid>/? PMID:9371815
- Card11 (caspase recruitment domain family, member 11): Card11<tm1Litt>/Card11<tm1Litt> PMID:12867038; Card11<tm1Pngr>/Card11<tm1Pngr> PMID:12818158; Card11<unm>/Card11<unm> PMID:12818157; 2 more
- Ccr6 (C-C motif chemokine receptor 6): Ccr6<tm1Lira>/Ccr6<tm1Lira> PMID:10843382
- Ccr7 (C-C motif chemokine receptor 7): Ccr7<tm1Rfor>/Ccr7<tm1Rfor> PMID:10520991
- Cd180 (CD180 antigen): Cd180<tm1Kmiy>/Cd180<tm1Kmiy> PMID:18492657
- Cd19 (CD19 antigen): Cd19<tm1Tft>/Cd19<tm1Tft> PMID:7542548; Cd19<tm1Tft>/Cd19<tm1Tft> PMID:18467694
- Cd207 (CD207 antigen): Cd207<tm1.1Cfg>/Cd207<tm1.1Cfg> PMID:23118208
- Cd22 (CD22 antigen): Cd22<tm1Eac>/Cd22<tm1Eac> PMID:8967951
- Cd40 (CD40 antigen): Cd40<tm1Kik>/Cd40<tm1Kik> PMID:7534202
- Cd40lg (CD40 ligand): Cd40lg<tm1Flv>/Cd40lg<tm1Flv> PMID:7882172
- Cd79a (CD79A antigen (immunoglobulin-associated alpha)): Cd79a<tm6Cgn>/Cd79a<tm6Cgn> PMID:16860757; Cd79a<tm1.1Rsky>/Cd79a<tm1.1Rsky> PMID:21841126
- Cd83 (CD83 antigen): Cd83<tm1Tft>/Cd83<tm1Tft> PMID:11955430
- Cr2 (complement receptor 2): Cr2<tm1Crr>/Cr2<tm1Crr> PMID:8624815; Cr2<tm1Tft>/Cr2<tm1Tft> PMID:12479818; Cr2<tm2.1Jhws>/Cr2<tm2.1Jhws> PMID:23733878; 1 more
- Cyld (CYLD lysine 63 deubiquitinase): Cyld<tm1.1Awai>/Cyld<tm1.1Awai> PMID:17923499
- Dapp1 (dual adaptor for phosphotyrosine and 3-phosphoinositides 1): Dapp1<tm1Mnz>/Dapp1<tm1Mnz> PMID:14563325; Dapp1<Gt(OST111213)Lex>/Dapp1<Gt(OST111213)Lex> PMID:14588241
- Dll1 (delta like canonical Notch ligand 1): Dll1<tm1Gos>/Dll1<+> PMID:19562077
- Dusp22 (dual specificity phosphatase 22): Dusp22<tm1Tht>/Dusp22<tm1Tht> PMID:24714587
- Ercc6l2 (excision repair cross-complementing rodent repair deficiency, complementation group 6 like 2): Ercc6l2<em1Mengf>/Ercc6l2<em1Mengf> PMID:32355287
- Fcer1g (Fc receptor, IgE, high affinity I, gamma polypeptide): Fcer1g<tm1Tks>/Fcer1g<tm1Tks> PMID:10843660
- Fli1 (Fli1 proto-oncogene, ETS transcription factor): Fli1<tm1.1Dkw>/Fli1<tm1.1Dkw> PMID:18641300
- Gimap5 (GTPase, IMAP family member 5): Gimap5<m1Btlr>/Gimap5<m1Btlr> PMID:20190135
- Gm40600 (predicted gene, 40600): Gm40600<em1Cya>/Gm40600<em1Cya> PMID:33987830
- Hoxc4 (homeobox C4): Hoxc4<tm2.1Mrc>/Hoxc4<tm2.1Mrc> PMID:19363484
- Hrh1 (histamine receptor H1): Hrh1<tm1Wtn>/Hrh1<tm1Wtn> PMID:9989982
- Ifng (interferon gamma): Ifng<tm1Ts>/Ifng<tm1Ts> PMID:7908325; Ifng<tm1Ts>/Ifng<tm1Ts> PMID:9109438
- Ifngr1 (interferon gamma receptor 1): Ifngr1<tm1Agt>/Ifngr1<tm1Agt> PMID:8456301
- Igh (immunoglobulin heavy chain complex): Igh<tm1Cog>/Igh<tm1Cog> PMID:12471120; Igh<tm1.1Twin>/Igh<tm1.1Twin> PMID:21623346; Igh<tm1.1Vmd>/Igh<tm1.1Vmd> PMID:24019479
- Igh-8 (immunoglobulin heavy chain 8 (heavy chain of IgG3)): Igh-8<tm2(Ighg1)Aak>/Igh-8<tm2(Ighg1)Aak> PMID:18077389
- Igh-J (immunoglobulin heavy chain, joining region): Igh-J<tm2.1(4E10)Lave>/Igh-J<tm2.1(4E10)Lave> PMID:23825311
- Igha (immunoglobulin heavy constant alpha): Igha<tm1Grh>/Igha<tm1Grh> PMID:10072491
- Ighm (immunoglobulin heavy constant mu): Ighm<tm1Sls>/Ighm<tm1Sls> PMID:11148220; Ighm<tm1.1(IGH-2)Cog>/Ighm<tm1.1(IGH-2)Cog> PMID:20133609
- Igll1 (immunoglobulin lambda-like polypeptide 1): Igll1<tm1Cgn>/Igll1<tm1Cgn> PMID:1591779
- Ikzf1 (IKAROS family zinc finger 1): Ikzf1<tm1Kast>/Ikzf1<tm1Kast> PMID:11870616
- Ikzf3 (IKAROS family zinc finger 3): Ikzf3<tm1Kge>/Ikzf3<tm1Kge> PMID:9806640
- Il21r (interleukin 21 receptor): Il21r<tm1Wjl>/Il21r<tm1Wjl> PMID:12446913
- Il2rg (interleukin 2 receptor, gamma chain): Il2rg<tm1Sug>/Y PMID:8562967
- Il5ra (interleukin 5 receptor, alpha): Il5ra<tm1Ktk>/Il5ra<tm1Ktk> PMID:8630733; Il5ra<tm1Ktk>/Il5ra<tm1Ktk> PMID:15128785
- Itfg2 (integrin alpha FG-GAP repeat containing 2): Itfg2<Gt(OST215121)Lex>/Itfg2<Gt(OST215121)Lex> PMID:23997217
- Klra8 (killer cell lectin-like receptor, subfamily A, member 8): Klra8<Cmv1-r>/Klra8<Cmv1-r> PMID:15784573
- Lig4 (ligase IV, DNA, ATP-dependent): Lig4<tm2.1Fwa>/Lig4<tm2.1Fwa> PMID:20133615
- Lta (lymphotoxin A): Lta/Tnf<tm1Eug>/Lta/Tnf<tm1Eug> PMID:9834074
- Ly86 (lymphocyte antigen 86): Ly86<tm1Kmiy>/Ly86<tm1Kmiy> PMID:18492657
- Map4k3 (mitogen-activated protein kinase kinase kinase kinase 3): Map4k3<Gt(RRO270)Byg>/Map4k3<Gt(RRO270)Byg> PMID:21983831
- Mark2 (MAP/microtubule affinity regulating kinase 2): Mark2<tm1Hpw>/Mark2<tm1Hpw> PMID:11287624
- Msh2 (mutS homolog 2): Msh2<tm1Htr>/Msh2<tm1Htr> PMID:10369687
- Mybl1 (Myb proto-oncogene like 1): Mybl1<tm1Epr>/Mybl1<tm1Epr> PMID:11207276
- Myd88 (myeloid differentiation primary response gene 88): Myd88<tm1Aki>/Myd88<tm1Aki> PMID:18492657
- Nedd4 (neural precursor cell expressed, developmentally down-regulated 4): Nedd4<Gt(XA209)Byg>/Nedd4<Gt(XA209)Byg> PMID:18931680; Nedd4<Gt(XB398)Byg>/Nedd4<Gt(XB398)Byg> PMID:18931680
- Nfatc1 (nuclear factor of activated T cells, cytoplasmic, calcineurin dependent 1): Nfatc1<tm1Glm>/Nfatc1<tm2Glm> PMID:9462518
- Nfkb1 (nuclear factor of kappa light polypeptide gene enhancer in B cells 1, p105): Nfkb1<tm1Brv>/Nfkb1<tm1Brv> PMID:9529315
- Nfkb2 (nuclear factor of kappa light polypeptide gene enhancer in B cells 2, p49/p100): Nfkb2<tm2Brv>/Nfkb2<tm2Brv> PMID:9432976
- Nfkbid (nuclear factor of kappa light polypeptide gene enhancer in B cells inhibitor, delta): Nfkbid<m1Btlr>/Nfkbid<m1Btlr> PMID:22761313
- Nhej1 (non-homologous end joining factor 1): Nhej1<tm1Fwa>/Nhej1<tm1Fwa> PMID:18775323
- Pik3ap1 (phosphoinositide-3-kinase adaptor protein 1): Pik3ap1<tm1Kuro>/Pik3ap1<tm1Kuro> PMID:11877477
- Pik3cd (phosphatidylinositol-4,5-bisphosphate 3-kinase catalytic subunit delta): Pik3cd<tm1Tnr>/Pik3cd<tm1Tnr> PMID:12235209
- Pitx3 (paired-like homeodomain transcription factor 3): Pitx3<eyl>/Pitx3<eyl> PMID:20033184
- Pou2af1 (POU domain, class 2, associating factor 1): Pou2af1<tm1Rgr>/Pou2af1<tm1Rgr> PMID:8849728; Pou2af1<tm1Pjln>/Pou2af1<tm1Pjln> PMID:8977324
- Prkcb (protein kinase C, beta): Prkcb<tm1Tara>/Prkcb<tm1Tara> PMID:8670417; Prkcb<tm1Tara>/Prkcb<+> PMID:8670417; Prkcb<tilc>/Prkcb<tilc> PMID:23552399; 1 more
- Ptgs2 (prostaglandin-endoperoxide synthase 2): Ptgs2<tm1Unc>/Ptgs2<tm1Unc> PMID:17114452
- Rel (Rel proto-oncogene, NFKB subunit): Rel<tm1Grd>/Rel<tm1Grd> PMID:7649478; Rel<tm1Brv>/Rel<tm1Brv> PMID:9529314
- Rif1 (replication timing regulatory factor 1): Rif1<Gt(XT0278)Wtsi>/Rif1<Gt(XT0278)Wtsi> PMID:23333305
- Rnf168 (ring finger protein 168): Rnf168<Gt(156B6)Cmhd>/Rnf168<Gt(156B6)Cmhd> PMID:21552324; Rnf168<Gt(405F11)Cmhd>/Rnf168<Gt(405F11)Cmhd> PMID:21552324
- Rnf8 (ring finger protein 8): Rnf8<Gt(RRR260)Byg>/Rnf8<Gt(RRR260)Byg> PMID:20385750; Rnf8<Gt(AS0574)Wtsi>/Rnf8<Gt(AS0574)Wtsi> PMID:20385750
- Sh2d1a (SH2 domain containing 1A): Sh2d1a<tm2.1Vei>/Sh2d1a<tm2.1Vei> PMID:18212118
- Sh2d3c (SH2 domain containing 3C): Sh2d3c<tm1Lex>/Sh2d3c<tm1Lex> PMID:20505138
- Sh3bp2 (SH3-domain binding protein 2): Sh3bp2<tm1Rtpl>/Sh3bp2<tm1Rtpl> PMID:17283041
- Sppl2a (signal peptide peptidase like 2A): Sppl2a<tm1Dgen>/Sppl2a<tm1Dgen> PMID:23267013; Sppl2a<chompB>/Sppl2a<chompB> PMID:23267013; Sppl2a<tm1Basc>/Sppl2a<tm1Basc> PMID:23267015
- Stat6 (signal transducer and activator of transcription 6): Stat6<tm1Gru>/Stat6<tm1Gru> PMID:12441072
- Tarm1 (T cell-interacting, activating receptor on myeloid cells 1): Tarm1<tm1Yiw>/Tarm1<tm1Yiw> PMID:33397982
- Tirap (toll-interleukin 1 receptor (TIR) domain-containing adaptor protein): Tirap<tm1Aki>/Tirap<tm1Aki> PMID:18492657
- Tnf (tumor necrosis factor): Lta/Tnf<tm1Eug>/Lta/Tnf<tm1Eug> PMID:9834074
- Tnfrsf13c (tumor necrosis factor receptor superfamily, member 13c): Tnfrsf13c<tm1Mass>/Tnfrsf13c<tm1Mass> PMID:15294936
- Tnfrsf9 (tumor necrosis factor receptor superfamily, member 9): Tnfrsf9<tm1Byk>/Tnfrsf9<tm1Byk> PMID:12023342
- Ung (uracil DNA glycosylase): Ung<tm1Tld>/Ung<tm1Tld> PMID:12401169
- Vav1 (vav guanine nucleotide exchange factor 1): Vav1<tm2Bbd>/Vav1<tm2Bbd> PMID:11376343
- Vav2 (vav guanine nucleotide exchange factor 2): Vav2<tm1Kdf>/Vav2<tm1Kdf> PMID:11376343; Vav2<tm1Tnr>/Vav2<tm1Tnr> PMID:11376342
